Organism: Gallus gallus
Source: Gene Ontology annotations
Aspect: cellular component
Evidence codes: IBA biological aspect of ancestor; IEA electronic annotation

Genes annotated directly (3):
- EME2 (essential meiotic structure-specific endonuclease subunit 2): part of, IEA
- EME1 (essential meiotic structure-specific endonuclease 1): part of, IEA
- RAG1 (recombination activating 1): part of, IBA

Further genes annotated to more specific terms (1):
- SLX4 (SLX4 structure-specific endonuclease subunit homolog)

GO term: endodeoxyribonuclease complex
A protein complex which is capable of endodeoxyribonuclease activity.
Identifier: GO:1905347
Parent terms: is a endonuclease complex
Child terms with annotated genes: Holliday junction resolvase complex (3)
